Organism: Homo sapiens
Source: miEAA, NPInter precursor

microRNAs (2):
- hsa-mir-6838
- hsa-mir-107

microRNA set: SUB1
